nitric-oxide synthase binding (GO:0050998)
Mus musculus, miEAA, GO Annotations indirect mature

microRNAs (61):
mmu-let-7b-5p, mmu-miR-124-3p, mmu-miR-129-5p, mmu-miR-136-5p, mmu-miR-145a-5p, mmu-miR-146a-3p, mmu-miR-146a-5p, mmu-miR-16-5p, mmu-miR-17-5p, mmu-miR-185-5p, mmu-miR-19b-3p, mmu-miR-1a-3p, mmu-miR-200a-3p, mmu-miR-203-3p, mmu-miR-203-5p, mmu-miR-210-3p, mmu-miR-223-3p, mmu-miR-24-3p, mmu-miR-26a-5p, mmu-miR-297a-5p, mmu-miR-297b-5p, mmu-miR-297c-5p, mmu-miR-298-5p, mmu-miR-301b-3p, mmu-miR-3065-5p,
mmu-miR-30e-5p, mmu-miR-31-5p, mmu-miR-324-3p, mmu-miR-340-5p, mmu-miR-344d-3p, mmu-miR-344e-3p, mmu-miR-3470a, mmu-miR-34a-5p, mmu-miR-34b-5p, mmu-miR-3572-3p, mmu-miR-410-3p, mmu-miR-434-3p, mmu-miR-448-3p, mmu-miR-450b-5p, mmu-miR-466d-5p, mmu-miR-466f, mmu-miR-466f-3p, mmu-miR-466h-5p, mmu-miR-466i-5p, mmu-miR-466j, mmu-miR-466k, mmu-miR-466l-5p, mmu-miR-466m-5p, mmu-miR-466n-5p, mmu-miR-467f,
mmu-miR-669b-5p, mmu-miR-669f-3p, mmu-miR-669h-3p, mmu-miR-669i, mmu-miR-669j, mmu-miR-669k-3p, mmu-miR-669m-5p, mmu-miR-680, mmu-miR-690, mmu-miR-7b-5p, mmu-miR-9-5p
